developmental and epileptic encephalopathy 55
Homo sapiens, Rat Genome Database disease ontology annotations

A developmental and epileptic encephalopathy characterized by onset in the first weeks or months of life of refractory seizures, profoundly impaired intellectual development, absent speech, spastic quadriplegia, and dyskinetic movements that has material basis in homozygous or compound heterozygous mutation in the PIGP gene on chromosome 21q22.

Identifier: DOID:0080283
Synonyms: DEE55; early infantile epileptic encephalopathy 55; EIEE55; glycosylphosphatidylinositol biosynthesis defect 14; GPIBD14; PIGP-related condition
Parent terms: is a early infantile epileptic encephalopathy; is a autosomal recessive disease; is a developmental and epileptic encephalopathy; is a Glycosylphosphatidylinositol Deficiency
Evidence codes: IAGP association of genotype and phenotype

Genes annotated directly (1):
- PIGP (phosphatidylinositol glycan anchor biosynthesis class P): IAGP from OMIM; IAGP from ClinVar PMID:25741868; IAGP from ClinVar PMID:28492532
